# dyschromatosis symmetrica hereditaria

Organism: Homo sapiens
Source: Alliance of Genome Resources disease annotations
Evidence codes: IAGP association of genotype and phenotype

A pigmentation disease characterized by progressively pigmented and depigmented macules, often mixed in a reticulate pattern, concentrated on the dorsal extremities.

Associated genes (1):
- ADAR (adenosine deaminase RNA specific): implicated, IAGP PMID:12916015; IAGP PMID:15955093; IAGP

Identifier: DOID:0060257
Synonyms: DSH; DSH1; Dyschromatosis Symmetrica Hereditaria 1; Familial reticulate acropigmentation of Dohi; RAD; reticulate acropigmentation of Dohi
Parent terms: is a pigmentation disease
